Phenotype: decreased thyroid gland lobe number
Species: Mus musculus
Database: Mouse Genome Informatics, Mammalian Phenotype annotations of single-gene genotypes
Description: a reduction in the number of the conical shaped sections of the thyroid gland; in most mammals, the thyroid gland consists of two lobes (left and right) connected by an isthmus portion crossing the upper trachea
Identifier: MP:0013937
Parent terms: is a abnormal thyroid gland morphology

Genes whose perturbation gives this phenotype (1):
- Ltap1 (lipid transport auxiliary protein 1): 4933434E20Rik<tm1a(EUCOMM)Wtsi>/4933434E20Rik<tm1a(EUCOMM)Wtsi>
